# 20508912-TABLEa-1

Organism: Homo sapiens
Source: Harmonizome dataset GeneSigDB Published Gene Signatures
Set type: PubMedID
Association: gene-PubMedID associations by PubMedID of publication reporting gene signature
Measurement: association by data aggregation

Genes (7):
NEK11, NREP, CXCL12, CYFIP2, ATP8A2, SOX1, CDKN1B

Study: PMID:20508912
Link: http://genesigdb.org/genesigdb/signaturedetail.jsp?signatureId=20508912-TABLEa-1
